# TLX1 (T cell leukemia homeobox 1)

Organism: Homo sapiens
Source: ChEA3 tissue library, lymphatic
Content: genes co-expressed with the factor in samples of this tissue

Co-expressed genes (300):
NKX2-5, TCF21, SIGLEC11, LILRB5, KAZN, NFE2, SIGLEC16, KAZALD1, CRHBP, CCM2L, SIGLEC12, ADORA1, EPHA8, LILRB2, VASH1, LILRA1, ADRA1A, LILRA6, FAM110B, GP9, LILRA5, APLNR, PPBP, FXYD6, SPIC,
CTD-3088G3.8, FAM153B, FAM157A, LMAN1L, NOS3, NKX2-3, KCNE3, PCSK6, CD5L, OAZ2, CROCC2, CALHM6, P3H2, TMEM26, DENND2B, RNF175, CRABP1, ACKR5, MPEG1, LRRC25, AC103563.4, KCNJ10, OR5AK3P, SIRPB2, MEIS1,
DAAM2, CPB1, GFRA2, MCTP2, RP11-788A1.1, LAMC3, GDPD2, OR5AK2, CR1, PGA5, HCAR3, ADAP2, SIGLEC9, HCAR2, SIGLEC14, FADS2B, PAPLN, PF4, P2RY13, RP11-166N6.3, RP4-809F18.1, ALDH3B1, PTEN, BAALC, OR5AK1P,
FRZB, MGAM2, SLC16A9, FLVCR2, RTL1, APOBEC3A, FAM153A, OR5G4P, CPLX3, PGA4, LY6G6E, ITGA9, RP11-131M6.1, LILRA3, RP11-340E6.1, PRICKLE1, FGF7P1, SMARCE1P7, LILRB3, RP11-848G14.2, AC005255.3, SERPINA5, MADCAM1, SLC9C2, ASTN1,
MBL1P, GIMD1, CD177, KRT18P22, PELO, CCDC175, C3orf80, P2RY6, RP11-605P22.1, RP11-408E5.4, AIF1L, OR2A9P, MOXD2P, ADAMTS5, SIGLEC10, RP11-844P9.2, VN1R33P, CYP2G1P, OOSP1, TLR2, C5orf67, SERTM2, MMP12, C3orf86P, SULT1A4,
CSF1R, RP11-506K19.1, SUCNR1, CXCR2P1, FAM187B2P, ITGA2B, LGALS9, UBE2L2, WHR1B, GUCY1A2, CDC50CP, LRP4, MED28P8, CSAG2, RP11-294C11.10, RP11-741G21.1, ZP3RP, FAM74A3, VENTX, LILRA2, GXYLT1P4, RP11-144A16.3, SMIM10L2A, TUBB1, ANKRD20A9P,
ADAD2, SULT1A1, RP13-210D15.4, SERTAD4BP, AC008984.6, NRP1, VCAM1, ARHGEF40, BP-2189O9.2, RP3-369A17.2, EDN3, KIAA0040, NRG1, HBA1, FPR1, FAM153CP, SIGLEC8, TRIM58, SLC25A37, RP13-52K8.1, BMS1P17, ANKRD20A17P, GJA5, IFNAR2, RP13-228J13.10,
NR5A1, SNX18P3, ACSM4, EXOC3L2, AC073464.7, SLIT2, RP11-1305N21.3, PHOSPHO1, RP11-98F19.1, EFR3B, ANKRD20A2P, RP11-307N16.6, CTD-2285G11.1, FAM91A1, RP11-241F15.7, RNASE2, H3-7, PYGL, NDRG2, AC007283.4, CTC-312O10.2, OR2A20P, PGA3, AMHR2, RNASE3,
C1QC, TRIOBP, GRIFIN, CFP, RBMY2EP, TMCC2, HBA2, RP11-496I2.8, CD163L1, GUCY2EP, RP1-152L7.5, RP11-1057N3.2, OR2A42, RP11-755J8.1, PPP1R2P2, WDR86, MAFB, MFSD2B, AC073135.8, CICP6, IL34, FCGR1A, CHRM4, SLC40A1, OR4N2,
VNN2, RP11-112J1.3, CFAP91, CYP4F44P, RP5-1173I20.1, RP11-576N17.2, PLVAP, IRAK3, ATXN3L, GPR88, OR56A7P, CCPG1, CXCR1, RP4-758J24.4, RFPL1, FTH1P26, XXBAC-BPG181B23.6, SNAPC5P1, RP11-250H24.2, PDE4DIPP4, RP11-32B5.5, AC027682.1, DPPA2P2, ADAM21, FTCDNL1,
AC104389.32, DUXAP4, ZNF442, RP11-213G2.1, RPL23AP32, FRG2KP, TCL1B, CSPG4, SERPINI2, TULP3P1, BTNL10P, SLC22A4, KRT18P60, TTC4P1, OR14A2, RP5-1059H15.1, GRIP2, NUDT3, MEST, PDGFRB, NGFR, HBBP1, FCGR1BP, OLFML2A, TMEM200C,
OR5BB1P, NOX5, REG3G, RASL11B, OR2A1, CH17-13I23.3, SIGLEC22P, FCGRT, RP11-846F4.14, CD68, SELENON, RP11-586K12.13, RP11-368M16.7, RP11-551L14.4, LAMA2, ADRA1D, HAPSTR1, RPH3AL, RP11-812E19.9, RGL1, CLIC5, IQCF5, DPEP1, FBLN5, ALAS2
